Relations of Homo sapiens EMX1 in curated interaction databases, through Pathway Commons

EMX1 interacts with ALX4 (IntAct/BioGRID) [PMID 20211142]; ELK1 (IntAct/BioGRID) [PMID 20211142]; GTF2A1L (IntAct/BioGRID) [PMID 20211142]; HOXA10 (IntAct/BioGRID) [PMID 20211142]; LINC00839 (BioGRID) [PMID 30631154]; POLR2D (IntAct/BioGRID) [PMID 20211142]; PRDM4 (IntAct/BioGRID) [PMID 20211142]; TP63 (IntAct/BioGRID) [PMID 20211142]; WDR11 (IntAct) [PMID 29263200].